Synaptic term: neuronal dense core vesicle lumen
Species: Homo sapiens
Database: SynGO expert annotations, shown on human orthologs
Identifier: GO:0099013
Parent terms: under neuronal dense core vesicle

Genes annotated directly (8):
- ADCYAP1 (adenylate cyclase activating polypeptide 1): (Intact tissue, Antibody, Electron Microscopy) PMID 9792613
- CCK (cholecystokinin): (Intact tissue, Antibody, Electron Microscopy) PMID 6084830
- CRH (corticotropin releasing hormone): (Intact tissue, Antibody, Electron Microscopy) PMID 19003957
- GHRL (ghrelin and obestatin prepropeptide): (Intact tissue, Antibody, Electron Microscopy) PMID 12597862
- HCRT (hypocretin neuropeptide precursor): (Intact tissue, Antibody, Electron Microscopy) PMID 9419374
- IGF1 (insulin like growth factor 1): (Intact tissue, Genetic transformation, Whole-cell patch clamp) PMID 28683263
- PDYN (prodynorphin): (Intact tissue, Antibody, Electron Microscopy) PMID 7911809
- PENK (proenkephalin): (Intact tissue, Antibody, Electron Microscopy) PMID 8847409
